# PMC10363146-41598 2023 38681 MOESM1 ESM.pdf-424-ZNF532 ZNF532

Organism: Homo sapiens
Source: Enrichr library Rummagene transcription factors
Set type: gene sets mined from supplementary tables of open-access papers
Resource: https://rummagene.com/

Genes (26):
ABI3BP, ARVCF, ATF5, CHN1, CMA1, CTSW, DNAJA4, GAPT, GPR37L1, IRAK3, KCTD17, MACC1, MARCKS, MS4A4A, MS4A4E, MTHFD1L, NCEH1, NCMAP, NDN, NOP58, POLR1E, PRG2, RNF112, TENT5A, TEX10,
TTYH2

Study: PMC10363146
